Disease: hydrophthalmos
Species: Homo sapiens
Database: Alliance of Genome Resources disease annotations
Description: A primary congenital glaucoma characterized by early onset glaucoma in one or both eyes with elevated intraocular pressure and increased corneal diameter and has symptom early vision loss, increased corneal diameter, and increased corneal thickness. Hydrophthalmus is caused by congenital defects of the trabecular meshwork and anterior chamber angle that block aqueous outflow and raises intraocular pressure, leading to optic nerve atrophy and early vision loss.
Identifier: DOID:11212
Parent terms: is a primary congenital glaucoma; is a open-angle glaucoma; is a Infant, Newborn, Diseases; is a Eye Abnormalities
Child terms with annotated genes: buphthalmos (4)
Evidence codes: IAGP association of genotype and phenotype

Associated genes (1):
- CYP1B1 (cytochrome P450 family 1 subfamily B member 1): implicated, IAGP PMID:9097971

Further genes annotated to more specific terms (3):
- FOXC1 (forkhead box C1)
- LRP2 (LDL receptor related protein 2)
- TYR (tyrosinase)
